Organism: Homo sapiens
Source: Harmonizome dataset TargetScan Predicted Nonconserved microRNA Targets
Set type: microRNA
Association: target gene-microRNA associations predicted using nonconserved miRNA seed sequences
Measurement: association by computational motif search

Genes (377):
SHC4, COG5, CXCL1, NFX1, MICA, NSMCE3, HOXD8, DCAF6, ST7L, MYO15A, ANKRD29, ARL4D, MED8, SLC16A10, ANKRD55, C6orf15, LARP1B, JAK1, PHF12, ZNF77, MFAP5, LRRC66, GSTM3, SETD9, GUCA1C,
KDM7A, FAM50B, CROT, MIB1, PIK3CA, CYBB, TMEM86A, ZKSCAN1, UQCC6, APOBEC4, TET2, USB1, SLC45A2, ZNF776, DYRK2, SZT2, RFX3, MLH1, ZFP1, TCAIM, AIFM1, CYB5D2, CRHBP, KRTAP1-3, THAP5,
HFE, TRIM6, MACIR, BCL2L15, EPS8, GPCPD1, VPS35, MTCP1, PLA2G3, PDE4D, MRPL42, MAGEH1, ZNF629, POLE3, PNN, OXR1, TRDN, TPD52L3, ADAMTSL5, ZNF664-RFLNA, ZNF250, PLAC8, RFLNA, HABP4, PPM1L,
ABCG2, RBM44, KLHL24, CCP110, ZNF568, FYB2, CLEC2B, BCLAF1, KHK, RNASE4, ATP11AUN, WDR5B, ADAT2, CAMK2N1, C2CD4A, MASP1, CYP4V2, AGGF1, SLC2A2, ACADVL, MARCHF11, SEC23A, GPR34, GPR65, CT55,
BHMT, ALDOB, LINC02914, MBLAC2, CABLES1, TIMM17A, ZC3H11A, ATP6V1C2, NEUROD6, GLCE, RPGR, HOXA11, FAHD1, LGI2, SERF1A, EPHA5, GTPBP4, KIF5B, CTSS, LINC02874, CNRIP1, PTPMT1, LMOD3, ENTPD5, ERCC4,
SMNDC1, DRAM1, MED17, MANEA, NHLRC2, SERF1B, GUCY1A1, TMEM62, SEMA3C, CD36, OLFM3, SUSD1, XPNPEP3, ANKRD45, ASB13, FAM13C, SYT13, VSIG10L, ABCA10, RBM46, KIR2DS5, KIR2DS4, KIR2DS2, SLC35D3, ARHGAP20,
PKHD1, UBR3, SDHAF3, GMCL1, ZIM3, TEX56P, RNH1, ESS2, CEP55, HECTD2, GDAP2, PDE8A, PTK2, UFL1, VPS53, LRRC10, KIR3DS1, SCARA5, NLRP3, SUZ12, CILP, ACVR1C, CATSPER2, GRM5, LAMP5,
SLC5A3, NOL8, SPIDR, FAM3C, PTPRO, GNGT2, FAM13B, RBBP9, KIR2DL1, ERBB3, SAMD12, ZNF239, SFT2D1, SLC15A2, GOLGA7, RCOR3, KIR2DL2, FMR1, PRDM10, ZNF474, IGHMBP2, MPZL2, CLEC4D, GALNT15, TBC1D8B,
GALNT3, ABHD15, ITSN2, C18orf32, SAP18, WHAMM, DCUN1D4, ATP6V1B2, LAMP3, RNASEL, SOX1, USP9X, CYB5R4, TGM2, OR51E1, MSL1, RTN4IP1, ZNF532, CLLU1, CPNE1, DCAF5, BCL10, PNPLA3, H2AZ2, PRAF2,
IHO1, SAC3D1, DPY19L3, AUNIP, RGS9BP, MRPL24, ZNF737, CLSTN1, GNPDA2, PGRMC1, FGL2, TMEM154, DDA1, IDI2, RBM34, STXBP1, HNF4G, GK5, GPR82, ZNF229, SH2D7, RPL17-C18orf32, CA12, RGL1, FMN1,
TRIM9, AKAP19, ZNF711, ABRA, FEZ2, MAGI1, C16orf89, SLC24A2, FAM110C, SRRT, STBD1, PDCD2, RELA, UQCC3, REPIN1, DMP1, IFIT5, CPA3, SLC35F5, DDIAS, ZNF799, RPS6KA5, EGFR, MYO19, CACUL1,
AGTR2, CARF, BRWD1, ANK2, MCM10, CHL1, CEP164, ACSBG2, NCOR1, DCLK1, JMY, PRRG4, CARINH, MIR646HG, KICS2, H2AJ, SLK, SCIMP, C19orf44, PANX1, CYTH3, KMT5B, SCUBE2, NR4A3, ARSD,
PLPPR5, EZH1, TXNDC17, PNLIPRP3, ZSCAN5B, PPP3R2, TXNDC8, APCS, MYO10, SPATA31D4, DIP2A, SPACA4, VWA5A, ZNF443, SEMA4D, PRPF38A, MARK1, NRCAM, BMPR1A, GLO1, AOPEP, TRMT9B, KBTBD8, PAF1, NFATC4,
IRF5, RNF169, RBBP7, BCAP29, DPF3, MYL12B, TSEN34, ZNF236, COL4A2, MXD3, TSSK1B, RNF149, DCUN1D5, TMEM202, MYSM1, ALDH1L2, TMEM50B, ZNF25, LPCAT2, OPHN1, HORMAD2, SWI5, GRIA1, RAB27B, SFTPA1,
FERRY3, THRSP, NEUROG3, C9orf72, IQCJ, VEPH1, PON2, C5orf63, GLE1, UGT2B10, JAKMIP1, ARID4B, RSAD2, MRPL43, DUSP18, CASP14, PWWP3B, PTPRT, ZKSCAN8, ELAVL2, TNFRSF10B, PLAC1, IGDCC3, SLC66A1LP, TSEN2,
GNB4, SOCS5

Set: hsa-miR-520e
Link: http://www.targetscan.org/cgi-bin/targetscan/vert_70/targetscan.cgi?mirg=hsa-miR-520e
